# Levocetirizine dihydrochloride

Organism: Homo sapiens
Source: DSigDB
Evidence: approved drug, PubChem bioassay activity

Targets (1):
- HRH1 (histamine receptor H1)
